# PACHYONYCHIA CONGENITA 3

Organism: Homo sapiens
Source: Enrichr library DisGeNET
Set type: genes associated with a disease
Resource: https://www.disgenet.org

Genes (132):
ABCB1, AGFG1, AKT1, ALOX15B, ANG, ANGPT1, APRT, AR, ATF3, ATM, ATN1, B3GNT2, BAG3, BLID, BRCA2, BTG2, CASP3, CCL2, CCNA2, CD44, CDK2, CDKN1A, CLU, CRTC2, CXCL8,
DAG1, DCAF1, DDIT4, DHRS7, DMP1, DNMT1, DPT, EFEMP2, EGF, ENO1, EPHB2, EPHB4, ERBB2, ESR1, ESR2, FOLH1, FOXO1, G0S2, GHRH, GJA1, GLI2, GPX4, GRP, GRPR, GZMB,
HGF, HIF1A, HIVEP1, HMOX1, HPSE, HSP90B2P, HSPA4, HSPA5, HSPB1, HSPB2, HSPB3, IGF1, IGF2, IGFBP3, IL6, INSL3, KDR, KLK2, KLK3, KRT6A, LONP1, LPAR1, MAPK1, MBL2, MCL1,
MDK, MDM2, MIR145, MIR200B, MIR223, MMP2, MMP9, NCOR1, NPEPPS, NR0B1, NR4A3, NSD2, NTS, OSCP1, PIM1, PLAG1, PLK1, PNP, PPARG, PRG2, PROS1, PSAT1, PTEN, PTHLH, RALBP1,
REXO1, RIPK1, RIPOR2, RORC, RPAIN, RUNX2, SERPINF1, SETD2, SLC12A9, SLC5A6, SMPD3, SPP1, SSAV1, STAT3, SULF2, TACSTD2, TBC1D9, TEP1, TFRC, TGFB1, THOC1, TM7SF2, TNF, TNFAIP8, TNFRSF11A,
TNFSF11, TP53, VDR, VEGFA, VIM, VIP, ZFP42
